polyamine transmembrane transport
Caenorhabditis elegans, Gene Ontology annotations

The process in which a polyamine macromolecule is transported across a membrane.

Identifier: GO:1902047
Parent terms: is a polyamine transport; is a transmembrane transport
Aspect: biological process
Evidence codes: IBA biological aspect of ancestor; IMP mutant phenotype

Genes annotated directly (3):
- catp-5 (Cation-transporting ATPase;Cation-transporting ATPase catp-5): involved in, IMP (occurs in intestinal cell) PMID:19762559; IBA
- catp-6 (Cation-transporting ATPase 13A3;Cation-transporting P-type ATPase N-terminal domain-containing protein;putative cation-transporting ATPase catp-6): involved in, IBA
- catp-7 (Cation-transporting ATPase): involved in, IBA
